# Facial dysmorphism-Intellectual disability-rhombencephalosynapsis syndrome

Organism: Homo sapiens
Source: Orphanet rare diseases and associated genes

Associated genes (1):
- MN1 (MN1 proto-oncogene, transcriptional regulator): disease-causing germline mutation(s) (gain of function), PMID:31834374 PMID:31839203 PMID:37575653

Identifier: ORPHA:693549
Parent terms: is a Syndromic rhombencephalosynapsis; is a Multiple congenital anomalies/dysmorphic syndrome-intellectual disability; is a Genetic syndromic rhombencephalosynapsis; is a Genetic multiple congenital anomalies/dysmorphic syndrome-intellectual disability; is a Syndrome with a cerebellar malformation as a major feature
